HECT
Homo sapiens, Harmonizome dataset InterPro Predicted Protein Domain Annotations

Link: https://www.ebi.ac.uk/interpro/entry/IPR000569
Set type: protein domain
Association: protein-protein domain associations by sequence similarity to domain signatures
Measurement: association by computational motif search

Genes (27):
NEDD4 SMURF2 AREL1 WWP1 HUWE1 SMURF1 HERC3 UBR5 ITCH HERC5 HERC6 HECTD3 UBE3B HERC4 WWP2 HERC1 HECTD1 HECW2 UBE3C TRIP12 HECTD2 NEDD4L HECW1 G2E3 HERC2
HACE1 UBE3A
